semi-lunar valve development (GO:1905314)
Mus musculus, miEAA, GO Annotations indirect mature

microRNAs (10):
mmu-miR-20a-5p mmu-miR-93-5p mmu-miR-17-5p mmu-miR-466i-5p mmu-miR-466l-5p mmu-miR-370-3p mmu-miR-15a-5p mmu-miR-466d-5p mmu-miR-106a-5p mmu-miR-466k
